Set: PMC10361959-41419 2023 5985 MOESM1 ESM.pdf-507-ZNF641 ZNF641
Species: Homo sapiens
Database: Enrichr library Rummagene transcription factors
Study: PMC10361959
Set type: gene sets mined from supplementary tables of open-access papers
Resource: https://rummagene.com/

Genes (10):
- MYL6B (myosin light chain 6B)
- LALBA (lactalbumin alpha)
- KMT2D (lysine methyltransferase 2D)
- AQP5 (aquaporin 5)
- SMAGP (small cell adhesion glycoprotein)
- INHBE (inhibin subunit beta E)
- ANP32D (acidic nuclear phosphoprotein 32 family member D)
- LRRC10 (leucine rich repeat containing 10)
- TUBA1B (tubulin alpha 1b)
- RHEBL1 (RHEB like 1)
